Organism: Homo sapiens
Source: Human Reference Atlas ASCT+B tables
Organ: allen brain
References: Siletti, Kimberly et al. 2022. "Transcriptomic diversity of cell types across the adult human brain." bioRxiv. https://doi.org/10.1101/2022.10.12.511898; https://doi.org/10.1101/2022.10.12.511898

Gene markers (2):
RGS5_ENSG00000143248, MEPE

Cell type: MGE_257, allen brain
Located in: cerebral cortex
